Set: TG(24:0/24:1(15Z)/22:6(4Z,7Z,10Z,13Z,16Z,19Z))
Species: Homo sapiens
Database: Harmonizome dataset HMDB Metabolites of Enzymes
Link: http://www.hmdb.ca/metabolites/HMDB47363
Set type: metabolite
Association: protein-metabolite associations by manual literature curation
Measurement: association by literature curation

Genes (34):
- APOA1 (apolipoprotein A1)
- APOA4 (apolipoprotein A4)
- APOA5 (apolipoprotein A5)
- APOB (apolipoprotein B)
- APOC3 (apolipoprotein C3)
- APOE (apolipoprotein E)
- CD36 (CD36 molecule (CD36 blood group))
- CEL (carboxyl ester lipase)
- CES1 (carboxylesterase 1)
- CETP (cholesteryl ester transfer protein)
- CPT1A (carnitine palmitoyltransferase 1A)
- CPT1B (carnitine palmitoyltransferase 1B)
- CPT2 (carnitine palmitoyltransferase 2)
- DGAT1 (diacylglycerol O-acyltransferase 1)
- DGAT2 (diacylglycerol O-acyltransferase 2)
- LIPA (lipase A, lysosomal acid type)
- LIPC (lipase C, hepatic type)
- LIPE (lipase E, hormone sensitive type)
- LIPF (lipase F, gastric type)
- LIPG (lipase G, endothelial type)
- LPL (lipoprotein lipase)
- MGLL (monoglyceride lipase)
- MOGAT1 (monoacylglycerol O-acyltransferase 1)
- MOGAT2 (monoacylglycerol O-acyltransferase 2)
- MOGAT3 (monoacylglycerol O-acyltransferase 3)
- MTTP (microsomal triglyceride transfer protein)
- P4HB (prolyl 4-hydroxylase subunit beta)
- PLB1 (phospholipase B1)
- PNLIP (pancreatic lipase)
- PNLIPRP1 (pancreatic lipase related protein 1)
- PNLIPRP2 (pancreatic lipase related protein 2 (gene/pseudogene))
- PNPLA3 (patatin like domain 3, 1-acylglycerol-3-phosphate O-acyltransferase)
- PNPLA4 (patatin like domain 4, phospholipase and triacylglycerol lipase)
- SLC27A1 (solute carrier family 27 member 1)
